# cardiac purkinje fiber

Organism: Homo sapiens
Source: Harmonizome dataset TISSUES Text-mining Tissue Protein Expression Evidence Scores
Set type: tissue
Association: protein-tissue associations from automated text-mining of biomedical literature
Measurement: association by text-mining

One of the specialized cardiac muscle fibers, part of the impulse-conducting network of the heart, that rapidly transmit impulses from the atrioventricular node to the ventricles. (BRENDA Tissue and Enzyme Source Ontology, BTO_0001735)

Genes (117):
- COLQ (collagen like tail subunit of asymmetric acetylcholinesterase)
- GJA5 (gap junction protein alpha 5)
- HCN4 (hyperpolarization activated cyclic nucleotide gated potassium channel 4)
- SCN5A (sodium voltage-gated channel alpha subunit 5)
- GJC1 (gap junction protein gamma 1)
- KCNJ2 (potassium inwardly rectifying channel subfamily J member 2)
- GJA1 (gap junction protein alpha 1)
- CYSLTR2 (cysteinyl leukotriene receptor 2)
- ENPEP (glutamyl aminopeptidase)
- KCNQ1 (potassium voltage-gated channel subfamily Q member 1)
- AURKA (aurora kinase A)
- SCN1B (sodium voltage-gated channel beta subunit 1)
- CASQ2 (calsequestrin 2)
- MYBPH (myosin binding protein H)
- ADRA1D (adrenoceptor alpha 1D)
- KCNC4 (potassium voltage-gated channel subfamily C member 4)
- NEK6 (NIMA related kinase 6)
- TRPM4 (transient receptor potential cation channel subfamily M member 4)
- SNTB1 (syntrophin beta 1)
- HCN1 (hyperpolarization activated cyclic nucleotide gated potassium channel 1)
- ACTC1 (actin alpha cardiac muscle 1)
- CNTN2 (contactin 2)
- INA (internexin neuronal intermediate filament protein alpha)
- CTNNBIP1 (catenin beta interacting protein 1)
- IRX4 (iroquois homeobox 4)
- PCP4 (Purkinje cell protein 4)
- DMPK (DM1 protein kinase)
- RYR2 (ryanodine receptor 2)
- NPPA (natriuretic peptide A)
- CASQ1 (calsequestrin 1)
- NKX2-5 (NK2 homeobox 5)
- OAZ3 (ornithine decarboxylase antizyme 3)
- POLG (DNA polymerase gamma, catalytic subunit)
- DSP (desmoplakin)
- DMD (dystrophin)
- MATN2 (matrilin 2)
- INTU (inturned planar cell polarity protein)
- USO1 (USO1 vesicle transport factor)
- KCNE1 (potassium voltage-gated channel subfamily E regulatory subunit 1)
- HCN2 (hyperpolarization activated cyclic nucleotide gated potassium and sodium channel 2)
- UTRN (utrophin)
- ANKRD1 (ankyrin repeat domain 1)
- DPP6 (dipeptidyl peptidase like 6)
- ECE1 (endothelin converting enzyme 1)
- OCA2 (OCA2 melanosomal transmembrane protein)
- NOTCH1 (notch receptor 1)
- TNFRSF4 (TNF receptor superfamily member 4)
- KCNA5 (potassium voltage-gated channel subfamily A member 5)
- PKP1 (plakophilin 1)
- NCBP1 (nuclear cap binding protein subunit 1)
- NAV1 (neuron navigator 1)
- SCN2A (sodium voltage-gated channel alpha subunit 2)
- KCNE2 (potassium voltage-gated channel subfamily E regulatory subunit 2)
- MGAM (maltase-glucoamylase)
- VEZF1 (vascular endothelial zinc finger 1)
- GATA4 (GATA binding protein 4)
- NDP (norrin cystine knot growth factor NDP)
- MSX2 (msh homeobox 2)
- NCS1 (neuronal calcium sensor 1)
- MTO1 (mitochondrial tRNA translation optimization 1)
- NKX6-2 (NK6 homeobox 2)
- SGCD (sarcoglycan delta)
- CACNA1H (calcium voltage-gated channel subunit alpha1 H)
- NRG1 (neuregulin 1)
- CSAD (cysteine sulfinic acid decarboxylase)
- DAG1 (dystroglycan 1)
- KCNA4 (potassium voltage-gated channel subfamily A member 4)
- CALM3 (calmodulin 3)
- CALM2 (calmodulin 2)
- CALM1 (calmodulin 1)
- DNAH8 (dynein axonemal heavy chain 8)
- SGCA (sarcoglycan alpha)
- UGP2 (UDP-glucose pyrophosphorylase 2)
- KCNJ5 (potassium inwardly rectifying channel subfamily J member 5)
- MNT (MAX network transcriptional repressor)
- CASP8 (caspase 8)
- SERPINA5 (serpin family A member 5)
- PGD (phosphogluconate dehydrogenase)
- WNT7A (Wnt family member 7A)
- CACNA1G (calcium voltage-gated channel subunit alpha1 G)
- KCNH2 (potassium voltage-gated channel subfamily H member 2)
- EDN1 (endothelin 1)
- IDH2 (isocitrate dehydrogenase (NADP(+)) 2)
- ADA (adenosine deaminase)
- WNT11 (Wnt family member 11)
- TBX3 (T-box transcription factor 3)
- KCNJ3 (potassium inwardly rectifying channel subfamily J member 3)
- GJA4 (gap junction protein alpha 4)
- B3GAT1 (beta-1,3-glucuronyltransferase 1)
- ETS2 (ETS proto-oncogene 2, transcription factor)
- F11R (F11 receptor)
- KCNJ8 (potassium inwardly rectifying channel subfamily J member 8)
- BBS2 (Bardet-Biedl syndrome 2)
- PDSS1 (decaprenyl diphosphate synthase subunit 1)
- TBX5 (T-box transcription factor 5)
- SCN4A (sodium voltage-gated channel alpha subunit 4)
- SQSTM1 (sequestosome 1)
- ADO (2-aminoethanethiol dioxygenase)
- HADHA (hydroxyacyl-CoA dehydrogenase trifunctional multienzyme complex subunit alpha)
- MYF6 (myogenic factor 6)
- GLB1 (galactosidase beta 1)
- OGDH (oxoglutarate dehydrogenase)
- SARS1 (seryl-tRNA synthetase 1)
- CD2 (CD2 molecule)
- MEF2C (myocyte enhancer factor 2C)
- AMD1 (adenosylmethionine decarboxylase 1)
- FBXO17 (F-box protein 17)
- SCN3A (sodium voltage-gated channel alpha subunit 3)
- MYOD1 (myogenic differentiation 1)
- PAH (phenylalanine hydroxylase)
- GATA6 (GATA binding protein 6)
- CHGA (chromogranin A)
- EDNRA (endothelin receptor type A)
- JUP (junction plakoglobin)
- PNMA2 (PNMA family member 2)
- HLA-DRB1 (major histocompatibility complex, class II, DR beta 1)
- NF1 (neurofibromin 1)
